# Paranoia

Organism: Homo sapiens
Source: Enrichr library DisGeNET
Set type: genes associated with a disease
Resource: https://www.disgenet.org

Genes (32):
AKR1C4 BDNF CDK1 CHRNA5 COMT CPOX CROT DBH DGCR2 DGCR6 DGCR8 DNAH8 ECM1 ESS2 EVL HLA-A HLA-DRB4 HSD3B2 ICE2 IMPA1 MANEA PRDM8 RAP1GAP2 SEMA6A SHISAL1
SLC6A3 SNCA TBP TBX1 TCF4 TYK2 ZNF804A
